Organism: Homo sapiens
Source: Enrichr library Rummagene signatures
Set type: gene sets mined from supplementary tables of open-access papers
Resource: https://rummagene.com/

Labelled up (46):
ACTB ACTN1 ALCAM ANKH ARHGEF3 ATP2B4 CAPN2 CD109 CDC27 CDC50A CDS2 CENATAC CMTM6 DHRS3 F2R FADS1 GCC2 IL13RA1 IRF2BP2 KMT5B MAP4K4 MID1 MOB1A NHS PLK2
PTK2 PTP4A1 RPS27L RRM2B S100A6 SBF1 SEC11A SEMA3C STK11 TMEM183A TMEM183BP TNFRSF10A TNFRSF10B TNFRSF10C TNFRSF10D TSPYL1 TSPYL6 UBE2D2 UTP14A UTP14C ZNF436

Gene list: PMC7004532-CAS-111-451-s002.xlsx-common up-Unnamed 1
Study: PMC7004532
